DNMT3A
Homo sapiens, miEAA, miRTarBase mature

microRNAs (34):
hsa-miR-101-3p, hsa-miR-143-3p, hsa-miR-18a-3p, hsa-miR-193b-3p, hsa-miR-194-5p, hsa-miR-200b-3p, hsa-miR-200c-3p, hsa-miR-2116-3p, hsa-miR-2276-3p, hsa-miR-29a-3p, hsa-miR-29b-3p, hsa-miR-29c-3p, hsa-miR-29c-5p, hsa-miR-328-5p, hsa-miR-340-5p, hsa-miR-3689d, hsa-miR-369-5p, hsa-miR-4528, hsa-miR-4708-3p, hsa-miR-4722-3p, hsa-miR-539-5p, hsa-miR-6508-3p, hsa-miR-660-3p, hsa-miR-6727-3p, hsa-miR-6729-3p,
hsa-miR-6747-3p, hsa-miR-6762-5p, hsa-miR-6845-5p, hsa-miR-6846-3p, hsa-miR-6851-5p, hsa-miR-6859-3p, hsa-miR-6885-5p, hsa-miR-6887-3p, hsa-miR-7152-5p
